Organism: Drosophila melanogaster
Source: FlyBase phenotype annotations (phenotypic class, or the anatomical structure affected)

Genes whose perturbation gives this phenotype (1):
- hh (hedgehog): hh<8> PMID:11290298

Phenotype: abdominal tracheal pit 6
Tracheal pit of the sixth abdominal segment of the embryo.
Identifier: FBbt:00000207
Synonyms: tracheal pit 8
Parent terms: is a abdominal tracheal primordium 6; is a abdominal tracheal pit
